HDX (highly divergent homeobox)
Homo sapiens, ChEA3 tissue library, prostate

Content: genes co-expressed with the factor in samples of this tissue

Co-expressed genes (300):
ZNF267, FBXW10B, RPL23AP55, ZNF57, RP11-507K12.1, C21orf91, DCP1A, SMAD1, MTRF1L, IL6, MT1H, CCDC150P1, RP11-113K21.3, OBI1, PRPF18, BACH2, MOSMO, WRN, IDI2, BEND7, TMEM265, KIAA0040, TXNL4B, SUGT1P1, AC010547.9,
CSNK1G1, SMG1P2, FUT4, RCN1, SPINK13, YTHDF3, OR5BA1P, RP11-632K20.2, PKD1L3, RCL1, MRPL46, ARHGAP42, RP11-55J15.2, RP11-15H20.8, CYP2G1P, CD99P1, RP11-23J9.7, MMP12, RP11-73B2.6, BAALC, CLEC20A, LMO7DN, RP11-236F9.2, DMBT1, REP15,
FAM91A1, AGO2, RP11-214K3.25, C3orf38, RP11-157L3.6, RP11-477J21.2, SMIM2, MAP3K1, MED4, ANKRD20A2P, KLF17P2, ANOS2P, ANG, RP11-697N18.3, SMIM26, TCAF2P1, PPP1R2, MRPL35P3, AC007228.8, KCTD14, RP11-407P15.1, CTD-2313N18.7, PARP4P3, C3orf85, PTCHD3P1,
BPIFB9P, AC093063.2, C5orf67, SPTLC1P1, RP13-210D15.9, SAA2-SAA4, RP11-77K12.5, CTD-2285G11.1, RP11-343C2.9, ENDOU, CTC-459F4.6, CELF6, HIVEP2, OR8T1P, CTD-2649C14.1, MIPEPP3, OR2A7, TCP10L, RP11-215A19.2, RP13-210D15.4, ZBTB45P1, RP5-937E21.8, MRPS31P4, XX-FW81066F1.2, OR6E1P,
GCLM, SCAMP1, RP11-23J9.6, CTD-2547E10.6, AC025263.3, RP4-614O4.11, CLDN34, NPM1P23, UCHL3, ANKRD62P1, RP13-33H18.1, PPP1R2P1, REG3A, GLUD1P6, RP11-343C2.7, RP11-795F19.5, ALPI, GS1-114I9.3, RP11-481L19.3, FAM187B2P, RP11-145E5.5, MT1A, CSH1, RP11-15B24.3, ITGA2,
DEFB131A, CSH2, AC004381.8, AC090774.2, RP11-433C9.3, DEFB109B, IMPA1P1, RP11-123K3.4, RP11-192I24.1, RP11-303G3.6, PA2G4P4, RP11-586K12.13, AC073135.8, CICP6, RP11-1221G12.2, PCBP2, RP1-172N19.1, NME2P1, WFIKKN2, EEF1DP2, SMURF2P1, SIGLEC22P, KIZ, DRAM1, RP11-369J21.13,
RPSAP41, TMEM247, HSFY2, RP11-340E6.1, PPP1R2P4, PFN1P3, PGA5, CTXN2, DRICH1, RP11-605P22.1, CASP8AP2, RP13-228J13.10, RP11-382B18.5, AC055876.1, BMS1P7, ANKFN1, LDC1P, RP11-506K19.1, OOSP1, RP11-403P17.5, IGKJ2, CCM2L, GK, BMS1P21, RP11-727A23.1,
RPL23AP51, FAM74A3, ZCCHC18, FGF10, DEFB109D, MRPL42P4, ZNF23, GOLGA8M, RP11-536C10.20, RP11-195F19.5, RP11-81A22.5, HAND2, LGALS17A, RP11-403I13.4, RP11-402G3.5, OR2A20P, RBMY2BP, BMS1P3, GS1-600G8.4, MRAP, ESRRAP2, DPH3, ZNF410, STAM, RP4-809F18.1,
RP11-65B7.2, AP002884.2, AC005779.2, GS1-124K5.8, SLC30A5, AC023908.1, ULK4P1, CSPG4P5, TRGV1, CAPN3, FAM238A, BCRP7, NTF3, AP005242.1, RP11-727A23.8, RP11-100G15.10, RP11-756A22.7, RP11-17M15.2, RP11-474N8.9, GOLGA2P2Y, RAB40AL, CTD-2104P17.1, ZCCHC7, RP11-50E11.2, CYP4A26P,
RP11-141C7.5, RFPL1, ZCCHC12, CADM3, RP11-342A23.1, SIGLEC6, RP11-844P9.2, ANKRD18CP, RP11-403F21.4, ENPP7P7, RP11-98L5.5, RPS4XP16, NFKB1, DBH, MT1X, UBE2Q2P6, OVCA2, ARSLP1, CHST4, IL21, ENPP7P1, GS1-259H13.13, RP11-113C12.4, NRN1L, TSSK1B,
RP11-885B4.2, ENPP7P4, LMO7, TBC1D26, IDSP1, RP11-193F5.4, RP11-1277A3.2, UBE2Q2P11, RP11-402G3.3, RP11-64D22.5, ZNF550, TP53TG3D, RP11-508N22.9, RPL13P6, RP11-248C1.3, ANTXRLP1, TRGV5, OR7E12P, RP1-172H20.4, GPR79P, BMS1P12, TSSK2, AC244489.1, OR7E101P, ABCB1,
RP11-330M2.4, IGKJ1, AL365273.1, ARK2N, CLCP1, AKR1C8, CTB-161M19.2, ENPP7P3, ATXN3L, INHCAP, RP11-404P21.9, LINC00674, OR9K1P, MRPS31, AC010642.2, AGAP13P, SLC25A51, FBP2, EIF4ENIF1, FAM86FP, CCL27, RP11-741G21.1, RP11-212P7.1, PYY2, PTP4A1P6
